Organism: Xenopus tropicalis
Source: Alliance of Genome Resources disease annotations
Evidence codes: IEA electronic annotation

Associated genes (1):
- tnf (tumor necrosis factor): marker via orthology, IEA based on Tnf (Rno)

Disease: hepatorenal syndrome
An acute kidney failure that is characterized by severe renal vasoconstriction.
Identifier: DOID:11823
Parent terms: is a syndrome; is a acute kidney failure; is a liver disease
